aminergic neuron
Drosophila melanogaster, Alliance of Genome Resources curated wild-type expression

A neuron that uses a biogenic amine as its neurotransmitter (Vomel and Wegener, 2008; Fuchs et al., 2014).

Identifier: FBbt:00007368
Parent terms: is a neuron
Child terms with annotated genes: dopaminergic neuron (38); serotonergic neuron (28); octopaminergic neuron (28); histaminergic neuron (152); adult aminergic neuron (187); larval aminergic neuron (47); tyraminergic neuron (23)

Genes expressed here (2):
- Ddc (Dopa decarboxylase): (adult stage, in situ reporter) PMID:20107057; (prepupal stage P4(i), immunohistochemistry) PMID:20107057
- Tdc2 (Tyrosine decarboxylase 2): (adult stage, in situ reporter) PMID:20503421

Further genes annotated to more specific terms (224):
spin Clk Pph13 svp sc Vsx1 zfh2 Fatp1 hb Rab3 eve Rab1 HisCl1 Octbeta2R Rab11 mspo crb par-6 Gad1 dpr11 t oc zld 5-HT1A ttk
nub ara klg Rich Hn spg trp sev trn sktl Bgb Nrx-1 Rab4 Rab35 CtsL1 Rab9 Hug sd elav Rab8 Delta aPKC Ilp7 B-H2 seq
en Sema1a ss tgo Rab14 uzip verm Vmat Eps-15 nonA sca hkb sens esg crp Fmr1 NPFR Dlip3 Rab5 Rh5 Act5C Abi ninaE Abd-B Tbh
Xport-A Trhn run GluRIA melt so dnc AstA-R1 E(spl)mdelta-HLH Septin4 lov zfh1 waw IP3K2 PlexA sdk dlg1 hbs dac EcR Smr Dh44-R1 Ets96B RabX5 futsch
SNF4Agamma Rh2 ewg fz3 exex 5-HT1B Mcm2 Rab23 CG14160 vvl amn CarT psq Rab6 cry rho robo3 ple sNPF-R l(1)sc Octbeta3R Arr2 Khc GlcAT-P Tk
Appl dimm Rab19 Dh31-R Cpn Rh7 TrpA1 cdi Rab10 Trl Rh3 Fas2 Oamb Ns3 Kap-alpha3 Rab39 cas boss wts B-H1 veli Wnt4 Rh4 DAT SoxN
RabX1 ato fwe CG17646 gogo dmrt99B Rab30 RabX6 Cds Pect klu brp Rab18 Rab7 Su(H) ChAT CG7985 dpr1 CadN Rh6 pdm2 Patj bi speck lama
mbl sNPF hth Synj pros Bdbt CCAP-R Kr kra rtp Octbeta1R tup S jeb stan Rala bif lz salm da Spred Syn RabX4 Octalpha2R Rab2
Csp vg eg sina chp caps SerT Myo61F ktub sdt fd59A fz2 bbg aos CCHa1-R Actbeta fru Ten-m fra Bsg ro VGlut dve Rab27
